GO term: glycine transport
Species: Macaca mulatta
Database: Gene Ontology annotations
Description: The directed movement of glycine, aminoethanoic acid, into, out of or within a cell, or between cells, by means of some agent such as a transporter or pore.
Identifier: GO:0015816
Parent terms: is a neutral amino acid transport; is a carboxylic acid transport; is a nitrogen compound transport
Child terms with annotated genes: glycine import across plasma membrane (5); glycine import into mitochondrion (1)
Aspect: biological process
Evidence codes: IBA biological aspect of ancestor; IEA electronic annotation

Genes annotated directly (4):
- SLC38A5 (solute carrier family 38 member 5): involved in, IEA; IBA
- SLC6A20 (solute carrier family 6 member 20): involved in, IEA
- SLC7A10 (solute carrier family 7 member 10): involved in, IEA
- SLC7A8 (solute carrier family 7 member 8): involved in, IEA

Genes annotated directly: involved in, IBA (5):
- SLC36A3 (solute carrier family 36 member 3)
- SLC6A17 (solute carrier family 6 member 17)
- SLC32A1 (solute carrier family 32 member 1)
- SLC36A1 (solute carrier family 36 member 1)
- SLC36A2 (solute carrier family 36 member 2)

Further genes annotated to more specific terms (5):
SLC6A14, SLC6A5, SLC6A9, SLC25A38, SLC6A7
